Organism: Mus musculus
Source: miEAA, miRPathDB GO Biological process mature

microRNAs (2):
mmu-miR-142a-5p, mmu-miR-186-5p

microRNA set: positive regulation of p38MAPK cascade
